# Common Carotid Artery Thrombosis

Organism: Homo sapiens
Source: DisGeNET, curated associations
Class: Disease or Syndrome

Associated genes (4):
- SERPIND1 (serpin family D member 1): score 0.30; CTD; 1 papers
- ITGA2B (integrin subunit alpha 2b): score 0.30; CTD; 1 papers
- ITGB3 (integrin subunit beta 3): score 0.30; CTD; 1 papers
- KLKB1 (kallikrein B1): score 0.30; CTD; 1 papers

UMLS: C0750988
